Organism: Homo sapiens
Source: DisGeNET, all sources
Class: Neoplastic Process

Score below 0.1, mostly text-mined (13):
MYCN AFP ENO2 EWSR1 GH1 GSTM1 TNFRSF11B PIK3CA SCT TP53 TSC2 PES1 CD248

Disease: Abdominal Neoplasms
UMLS: C0000735
